Organism: Homo sapiens
Source: Harmonizome dataset HMDB Metabolites of Enzymes
Set type: metabolite
Association: protein-metabolite associations by manual literature curation
Measurement: association by literature curation

Genes (34):
PNPLA3, APOA1, APOE, PNLIP, CPT1A, CPT1B, MOGAT1, CD36, PNLIPRP2, LIPG, MOGAT3, LIPF, LPL, SLC27A1, PLB1, MTTP, MGLL, LIPE, CES1, APOA5, DGAT1, LIPA, APOB, PNLIPRP1, LIPC,
P4HB, CEL, DGAT2, PNPLA4, CPT2, APOC3, CETP, APOA4, MOGAT2

Gene list: TG(18:1(11Z)/20:3n6/18:1(9Z))
Link: http://www.hmdb.ca/metabolites/HMDB49451
